# response to cisplatin

Organism: Mus musculus
Source: Gene Ontology annotations
Aspect: biological process
Evidence codes: IDA direct assay; IEA electronic annotation; IMP mutant phenotype

Any process that results in a change in state or activity of a cell or an organism (in terms of movement, secretion, enzyme production, gene expression, etc.) as a result of a cisplatin stimulus.

Genes annotated directly (4):
- Xpc (xeroderma pigmentosum, complementation group C): involved in, IEA
- Nfkbiz (nuclear factor of kappa light polypeptide gene enhancer in B cells inhibitor, zeta): involved in, IDA PMID:26776679
- Abcc2 (ATP-binding cassette, sub-family C member 2): acts upstream of or within, IMP PMID:24641901
- Bok (BCL2-related ovarian killer): involved in, IEA

Further genes annotated to more specific terms (5):
- Ddx11 (DEAD/H box helicase 11)
- Hmox1 (heme oxygenase 1)
- Rad51 (RAD51 recombinase)
- Slc31a1 (solute carrier family 31, member 1)
- Timeless (timeless circadian clock 1)

Identifier: GO:0072718
Parent terms: is a response to chemical
Child terms with annotated genes: cellular response to cisplatin (5)
